# CREB1 phosphorylation through the activation of Adenylate Cyclase

Organism: Rattus norvegicus
Source: Reactome, Enrichment Map gene sets
Note: members projected from human orthologs

Genes (6):
Prkar2a, Prkar1a, Prkaca, Prkar1b, Prkacb, Prkar2b

Identifier: R-RNO-442720.1
